Phenotype: normal Mei2 nuclear dot formation
Species: Schizosaccharomyces pombe
Database: PomBase single-locus phenotype annotations
Description: A cellular process phenotype in which Mei2 nuclear dot formation is normal (i.e. indistinguishable from wild type).
Identifier: FYPO:0007147
Synonyms: normal Mei2 nuclear dot assembly
Parent terms: is a normal protein-containing complex assembly

Genes whose perturbation gives this phenotype (5):
- mei2 (RNA-binding protein Mei2): mei2-NES-NLS (fusion_or_chimera, Not assayed or wild type, microscopy) PMID:41298081
- clr4 (histone lysine H3-K9 methyltransferase (Suv39) Clr4): clr4delta (deletion, microscopy) PMID:24920274
- pla1 (mRNA cleavage and polyadenylation specificity factor poly(A) polymerase Pla1): pla1-ts (unknown, Not assayed or wild type, microscopy) PMID:24920274
- rad24 (14-3-3 protein Rad24): rad24delta (deletion, microscopy) PMID:41298081
- fus1 (formin Fus1): fus1delta (deletion, microscopy) PMID:41298081
